Gene list: module
Species: Homo sapiens
Database: Harmonizome dataset GeneRIF Biological Term Annotations
Set type: biological term
Association: gene-biological term associations from literature-supported statements describing functions of genes
Measurement: association by literature curation

Genes (257):
ABCB1, ABL1, ACTG1, ACTR8, ADAM17, AKT1, ANAPC11, ANAPC2, ANKS6, APBB1IP, APTR, AR, ARHGEF1, ARHGEF18, ARHGEF2, ATM, ATR, ATRX, B9D1, BCAM, BDNF, BIRC2, BIRC5, BRCA2, BRPF1,
C1QA, C1QB, C1QC, C1R, C3, C5, C7, C8A, C8B, C8G, CACNA1D, CARM1, CAV1, CBL, CBS, CCN2, CCND1, CDC37, CDCA8, CDK8, CDKN1A, CFH, CFL1, CFTR, CHEK1,
CHIA, CLP1, CLSPN, COL18A1, COL2A1, COPG1, CRK, CTNNB1, CXADR, CYP21A2, CYP2B6, CYP2J2, DAPK1, DIAPH3, DLG1, DNM1, DOK3, DOT1L, DR1, DYNLL1, E2F1, EFEMP1, EGFR, EGR1, EHMT1,
ENO1, EPM2A, ERBB4, ERRFI1, F2RL1, FCAR, FMR1, FN1, FOS, FOSL1, FOXM1, FYRD1, FZD1, GABRR1, GEMIN5, GHR, GIP, GLS, GOLPH3, GRB2, GSN, GSTP1, GTF2H4, GUCY2D, HIF1A,
HIP1, HIP1R, HNF4A, HSP90AA1, HSPA8, HSPB1, IAPP, IFT74, IFT81, IGF1, IGF2R, IL1A, IL1RAP, IL6R, ILK, INCENP, INVS, IRAK1, ITGA8, ITGB2, JAG1, JAK2, KAT2A, KAT2B, KCNH2,
KCNQ1, KDM1A, KDM4A, KIF13B, LAMA3, LAMA4, LDB2, LDLR, LIFR, LINGO1, LRP6, LYN, MAN1B1, MAP2K1, MAP2K7, MAP3K11, MAP3K12, MAP3K5, MAPK1, MAPK14, MAPK3, MAPK8, MAPK8IP2, MDM2, MED18,
MIR378A, MLLT3, MMP14, MMP2, MORF4L1, MRPL13, MT-ND1, MTRR, MUC1, MYB, MYC, MYO18A, NCF1, NEK6, NEK8, NEK9, NF1, NGLY1, NPHP3, NR2C2, NUP107, NUP133, OCRL, ORC1, P2RX7,
PCOLCE, PDE4A, PIK3CG, PKD1, PLK1, PLK3, PLXNC1, POLDIP2, PRKACA, PRKCA, PRKD1, PRPF40A, PSEN1, PTK2, PTK2B, PXN, RAC1, RAD23B, RAD51, RAN, RAP1A, RCHY1, RECQL5, RHOA, RNF185,
ROCK1, RRAS, RXFP1, RXFP2, SCN4A, SEMA7A, SH3PXD2A, SHOC2, SIRT1, SLC7A11, SLC9A1, SNAI1, SOS1, SPARC, SS18, STIM2, STK17B, SYK, TAS1R2, TAS1R3, TERT, TGFB1, THBS1, THBS2, TIAM1,
TJP1, TLN1, TLN2, TNFAIP1, TNFAIP6, TNFRSF13C, TNFSF13B, TOB2, TOP2A, TP53, TP63, TRAF6, TRPV2, TTK, TYK2, UGT1A1, UHRF1, UPF2, USP22, VCP, VDAC3, VHL, VLDLR, VRK1, WIPF1,
WWOX, XCL1, XIAP, YWHAE, ZEB1, ZNF197, ZP1
